# neuronal stem cell division (GO:0036445)

Organism: Danio rerio
Source: FishEnrichr library GO Biological Process GeneRIF Predicted zscore
Set type: genes predicted for the term from their co-expression with genes already linked to it

Genes (92):
acvr1l, ambra1b, hcfc1a, chd7, pak4, sass6, gli2b, lamb1a, vangl2, rarab, ccnb1, rbpja, pik3c2b, pard6gb, plxnb2a.1, greb1, prpf8, smarcc1a, jmjd6, eomesa, rock2a, mkks, top2a, igf2bp1, ctbp1,
fn1a, nanog, ccnb2, hmmr, cyp11a1.1, irag2, ror2, mid1ip1l, bmb, myh10, ncapd2, plk1, sox19b, lmo7b, aspm, rad21a, cdh1, cad, gspt1l, slc16a3b, fgfr1a, chd8, sulf1, brca2, dag1,
ajuba, ahctf1, lnx2b, ctnna1, cul4b, micall2a, smarca4a, gli2a, cdt1, slc25a25a, lama1, kif11, znf574, dnmt1, mylipa, tnpo2a, caprin2, wnt8a, adar, llgl1, urb2, smad2, uhrf1, epha4a, akt2,
scrib, ppfia1, nucleolin, ncaph, dtnba, ttk, ctsba, esco2, epb41l5, racgap1, micall2b, ca15b, ctnnb2, buc, dld, cemip2, dtl
